# transforming growth factor beta-activated receptor activity

Organism: Homo sapiens
Source: Harmonizome dataset GO Molecular Function Annotations
Set type: molecular function
Association: gene-molecular function associations from curated gene annotations
Measurement: association by literature curation

Combining with a transforming growth factor beta (TGFbeta) and transmitting the signal from one side of the membrane to the other to initiate a change in cell activity by catalysis of the reaction: ATP protein serine = ADP + protein serine phosphate, and ATP + protein threonine = ADP + protein threonine phosphate. (Gene Ontology, GO_0005024)

Genes (15):
ACVR1 BMPR1B ACVR1C ACVR2A ACVR2B TGFBR3 TGFBR2 TGFBR1 AMHR2 ACVRL1 BMPR1A ACVR1B BMPR2 LTBP1 LTBP4

Link: http://amigo.geneontology.org/amigo/term/GO:0005024
